Organism: Saccharomyces cerevisiae S288C
Source: Saccharomyces Genome Database phenotype annotations

Genes whose perturbation gives this phenotype (4):
- VMS1 (Vms1p): null, classical genetics, delayed ethanol production due to an extended lag time PMID:38159116
- KCS1 (inositol polyphosphate kinase KCS1): null, classical genetics, delayed ethanol production due to an extended lag time PMID:38159116
- YOS9 (Yos9p): null, classical genetics, delayed ethanol production due to an extended lag time PMID:38159116
- MRH1 (Mrh1p): null, classical genetics, delayed ethanol production due to an extended lag time PMID:38159116

Phenotype: chemical compound accumulation: delayed (ethanol)
Parent terms: is a chemical compound accumulation: delayed
